# GMP Kinase Activity (GO:0004385)

Organism: Homo sapiens
Source: Enrichr library GO Molecular Function 2026
Set type: genes annotated to a Gene Ontology molecular function
Resource: http://www.geneontology.org/

Genes (9):
CARD11, CASK, DLG1, DLG2, GUK1, LRGUK, MAGI3, MPP1, TJP2
